septopallidal core nucleus
Mus musculus (genes given as human orthologs), Harmonizome dataset Allen Brain Atlas Adult Mouse Brain Tissue Gene Expression Profiles

Set type: tissue
Association: gene-tissue associations by differential expression of gene across tissues
Measurement: gene expression by in situ hybridization

High expression (849):
C5AR2, CFAP70, COL6A1, GPR149, SRSF7, CA1, CD79B, TRIM59, LPCAT1, SERPINB2, MCCC2, KLHL7, RGS9BP, RMDN1, SLC39A2, ZNF595, TIFA, DZIP1L, ATP5MF-PTCD1, RPS6KA4, PDYN, SPTBN4, H2AZ2, PSAPL1, GRM7,
AKAP1, KCNQ5, GADL1, PLCD3, PHC1, HYAL2, POU3F4, WFS1, PGPEP1L, KLHL29, CA11, DLX6, WFDC9, PHKA1, FGF6, EVPL, POLR3B, ZBTB20, DCX, PTPN5, ZFYVE21, MED16, GABRG3, MAN2B1, LONRF3,
CHUK, PLAA, TBXA2R, FOXM1, FAM114A2, OR5A1, SERTAD4, E2F5, GPANK1, SRD5A2, STARD5, GPR6, GNB4, SF3B1, TMED1, ATP7B, CHRNA2, CACNA2D3, DRD3, RFC2, TMTC4, ITGB1BP1, ROBO1, CCNA2, TCAF1,
SAMD12, DPY19L3, NUP205, TRAIP, CPB1, AUNIP, ZNF280C, FLRT3, DCLRE1C, METTL9, NETO1, SOX8, GNAL, ITPRIP, MBIP, PENK, TARBP2, TAAR5, OR51F2, HEXB, TRIP6, PPP1R2, PIWIL2, TENT2, RGS2,
SERPINA9, AGBL2, BANF2, OPRK1, RXFP2, ADISSP, PIERCE2, GUCY1A1, TAAR9, MCHR1, UPB1, LSG1, EFHC2, CSMD3, TRERF1, SESN3, REM2, HEATR3, CFTR, ADAM12, HNRNPC, POLD1, EED, IFT74, INTS10,
SACK1B, ZAN, ZNF250, TTC8, GPR83, FLT3LG, SH2D5, GLT6D1, DDB2, TRIQK, MB, SLC35D3, CNTNAP2, OPN4, TMOD3, LOC101929469, PCNA, TMTC2, BCL11B, DOCK10, KCNA5, FKBP1A, CASP6, LRIF1, ALOX15,
JPH4, TIAL1, CRYZL1, PCDHGA10, GTF2H3, MOB1A, CHMP1B, CEP89, ZBTB14, RNPEP, TOX4, XRN2, TJAP1, PPP1R1B, WNT2, SHKBP1, STK26, SPTBN1, SLC28A3, RPS6KA5, RBM28, GRM3, USP30, SYTL5, NPRL3,
SLMAP, FAR1, RBPJL, DBR1, NT5C1B, PRKD1, KDM5A, NFATC3, MYT1L, PCDHA4, ZC3H11A, NT5C1A, WNT16, CPSF3, FAM227B, PRIM1, SELENBP1, MAN1A1, TMEM131L, ADORA2A, USP12, PIERCE1, GAL3ST2, ST8SIA3, RBM14,
LTO1, GPR19, CDK4, NCAPG2, UNC79, MYO3B, PLCL2, GRID1, KCNJ2, ICAM1, DRD1, INTS14, ARPC1A, FNDC11, TOMM70, NFRKB, OR4M1, ALOXE3, EPHX2, CARTPT, MAP2K1, CCDC6, SPG21, TEX36, RNASEL,
FAAP20, PDE10A, SNX25, DPM1, ZSWIM5, SLC34A3, SMARCA1, TXNDC16, ABCA13, GPR88, UGGT2, PCDHA9, RGS20, ERLIN1, IFT70B, RAB40B, RIC8B, SGCZ, TBC1D16, DPPA2, OR1I1, LRRC38, TEDC1, TACR1, NR2E1,
ELAPOR1, CEMIP2, MRTFA, HOXC8, RUBCN, BRMS1, TCF21, RGS9, ZSWIM6, INCA1, KCNK4, TCERG1L, SBF2, DDX5, DRD2, SPOCK3, SPATA13, ADCK1, TMEM179B, HNRNPH1, GTF3C1, SMPD3, CRABP1, ELMOD1, NR2C1,
PRRC2C, RARB, OR51A7, MCM3AP, LOC646862, DCAF13, GPRIN3, ADCY5, KAZN, C1QA, VWA2, ZNF839, PDPK1, SLC4A3, LMLN, SLC30A5, CHRM4, HTR7, NOM1, TSC2, CALN1, ACTN1, PDE1C, HOXA10, LHX6,
U2SURP, CRYBG3, TMEM207, ZFP64, CDC42EP3, SBK3, SIRT1, CARHSP1, SCMH1, ZNF394, TAC1, WDR17, C1QC, ADSS2, SPINDOC, GAD2, RPS6KA2, DGAT2, MID2, CBR4, CRISP2, SIM2, ZC3H12D, FNDC9, AGER,
GABRR2, GPRASP3, AKAP7, BCAP29, DCHS1, USP39, PDS5B, FAM174C, PAPOLB, POU3F2, CDHR3, DCLK2, LZTS3, CACNA1E, CDCA7, ALG10, TATDN3, SFI1, TRANK1, ARHGAP10, NPEPL1, CEBPA, LRATD1, CD300LB, CHMP2A,
TRHR, CENPH, SLPI, IZUMO1R, DICER1, TMEM170A, NTPCR, ADGRB3, CEP68, PRKAR2B, ACBD4, LOC100506944, KCNA4, ABCD1, MEIS2, TMOD1, RDH10, LCA5, BEND7, ARX, SH3RF2, MAP6D1, TRMT61A, IRF8, IL36B,
DRD5, MRM2, HK3, VWA5A, SPAG11B, SLC30A2, ZIC5, GTF3A, DLG2, TOP2A, GAD1, CYB561D1, ZBTB34, ANKRD45, STRN, CIRSR, PCDHGA9, YLPM1, PARD3, CAPS2, SEMA4B, HNRNPH3, KRT15, ADAMTS5, KBTBD11,
C3orf70, ALDH1B1, NAA16, BUB1B, CDKL3, SLC22A1, TAL2, TESC, QSOX2, PRKCH, NAA40, ZEB1, CDCA4, NHEJ1, FANCL, FAM110B, IPPK, MGAT4A, SGCD, ARHGEF7, SPRED3, MARK2, HIRIP3, TBCCD1, TP73,
RASD2, DOCK2, CPLANE2, NPHP1, RIPOR2, EZR, CPNE5, ZFAT, NRG2, IVNS1ABP, RAP2B, BAZ1A, CHRNA10, ARHGEF9, KCTD11, SLC30A4, RBM3, SPATA6, GNG7, HMGN1, ANXA9, PEG10, MIS18BP1, CYSRT1, CCDC81,
HMBS, IST1, WDR4, CLCF1, LMOD3, TCF3, SMAD4, CHSY3, METTL2A, CASD1, SELPLG, INF2, CXCR4, OR8H1, DGUOK, CHMP6, CCDC187, SOX11, PCDHB12, TSTD2, NRAP, ABCC12, DSTYK, S100A6, TLL2,
GP1BB, GRIA1, ZNRF2, ZNF799, DDX17, MALT1, MSL3, XIRP2, TRIM21, RBM12B, CD2BP2, ZNRF1, MAP3K2, HTR1B, SLC26A3, FILIP1L, DGKB, STK10, TMBIM4, ACSF3, MINDY4, SLF2, GALR2, SNX18, ADCK5,
FAM171A1, NFKBIZ, NDRG4, PRSS16, ARHGAP28, KHDRBS1, CD209, CROCC, OC90, FGF17, STRA6, SOX12, CD300LG, TRIM6, C18ORF21, ASB7, H2BW2, TMTC1, ARGLU1, PPIG, SRSF11, CPB2, ART1, ZBED3, OR13C8,
DDO, RTL1, SNCAIP, HNRNPDL, USP37, KDM3A, OR2V2, FPGS, LHX9, NPY2R, KMT5B, PRKG1, KCNIP2, ZNF516, DHX40, C11orf52, TMPRSS11A, RHBG, SPP2, SHISA7, TBC1D21, TPGS2, ZNF287, NUP160, PCNP,
NEU3, MDH1B, CLIP4, HMGB4, TTC7A, OSBPL8, KHDRBS2, ACTR5, GAN, SMG7, CDO1, GATB, PBX3, NLRC5, ZNF512B, MARCHF7, TDRD7, POPDC3, SOWAHA, CNTNAP3, MAGOHB, OR11L1, ZNF205, MPHOSPH9, PLD4,
FAM76A, MAK, TRRAP, KLHL5, TFAP2E, PLA2G4F, DLX2, BPIFB6, APEX2, CD163, RAB27B, C16orf96, DTL, LRP6, PKHD1, INHA, CA12, USP13, R3HDML, ACY1, CHTF8, AKAP8L, CRYBB3, CPVL, SLC12A9,
MESP1, NCOA5, OR10J5, SLC43A3, PRLHR, PITPNM2, JAKMIP2, GUCY1B1, OR4N5, SNTG2, SUMO3, NAT10, MRTFB, CXADR, SUN5, WDCP, ZSCAN12, EHF, INSYN2A, TFF3, SYT10, HMGXB3, MAN2C1, CRYM, ATF7,
SLC25A14, MOSPD2, FAM117B, EBNA1BP2, ZNF189, DOK3, STRIP2, BPI, RGS13, LGALS12, IL36R, TMEM88, PCDH8, SOCS3, OR4C45, HIF1A, PCDHGA8, PMS1, C1orf146, BTG3, BBS2, VWC2L, MNX1, GNGT1, GPBP1L1,
FAAP100, CHST4, CLEC4A, PDZD8, TMEM69, SNUPN, LRRTM3, SLC24A4, AEBP2, PTGES, FGFBP1, ICE2, NT5DC1, CCNK, CCNB3, LPL, THBS3, GPAT3, TBC1D8, ABCG8, FAM161B, PPP1R9A, SPATA2L, HACL1, FLRT1,
TNRC6B, MAP2, ARHGAP27, CENPB, PARP2, GIMAP8, SLC15A4, KRABD3, NEDD9, PLA2G3, HSF2BP, PFKFB1, CBR3, PRPF38B, SAA2-SAA4, NKAPD1, CAPN7, GPR146, NTRK1, TEX56P, C1orf174, OR1Q1, CBY1, MSX2, EDDM3B,
C11orf96, CD37, ACTL6B, SMYD1, SLC2A13, SLC1A7, FHIP2B, PCDHA5, TSPO2, FUBP3, PPAN, SP4, FGFRL1, LINGO3, IRF4, RAC2, SPATA16, PMM2, BCR, YTHDC1, SH3GLB2, GLOD5, TWF1, P2RY12, PNMA2,
RBM12, MBNL2, PAOX, TPST1, LENG9, PRF1, LYPD1, HNRNPM, ZNF319, PDE7B, SLC40A1, PTTG1IP, CADM1, MORC4, TAS2R10, RRAGD, SLC35F1, POU2F3, LHFPL4, ZMYND10, CSNK1G1, ARHGAP42, IRF1, ADAMTS18, BRME1,
RNASE13, SRCAP, GRK5, CHRM1, SLC22A15, KIAA0040, TROAP, ZSCAN20, CCDC9B, USP50, MMP7, UCMA, CXXC1, CEP63, SLC17A8, CKAP2, MEF2D, RBBP9, DGKH, KCTD12, GCLC, WWC2, TMEM64, MLXIP, GDNF,
FIG4, GCNT2, PCMTD2, ARPC2, ABL2, ZC3H6, ATF7IP, SYNGR4, GALNT13, H2AC15, KISS1R, SIPA1L1, TIAM2, PPP2R2A, ERICH1, GLIPR1L2, CEP162, CD68, AREL1, FGFR4, RBM45, HSD17B6, CALCRL, MN1, CDK2,
HPCA, SNX7, ARV1, CST6, ZBTB7C, SYT5, CAPN6, KIF24, ITM2C, TSPOAP1, S1PR3, ZNF513, RAB8A, SRM, NPAS2, PPP3CA, LIN7A, MSRB3, TEX46, ZDBF2, SYNDIG1L, SLC25A29, PER2, CFAP20, IQCE,
CHST10, ZNF773, TMEM240, BPTF, RASAL1, RPS2, C1QTNF3, PPP1R26, FCHO1, ZBTB2, OR4C3, ZMYM5, INSRR, SSH2, OTOF, SFPQ, PCCA, OR13G1, INPPL1, SHISA9, HDX, CASP3, STRA13, PLAUR

Low expression (639):
FRMPD1 STAP2 DDX11 CIMIP4 BCDIN3D SACK1E RHBDF2 UGT2B7 MED22 HECW1 LSMEM1 LIG3 KRT27 CKMT2 CD3D SLC25A20 SPA17 NMNAT1 CPEB1 ERI1 PTGIS OAS3 RPTN FOXO4 DOK4
TAS1R2 TIGD5 APBA1 SLC38A12 CENPQ ALG1 MPDZ NSDHL FOXI1 CLDN23 GPAT2 PARP10 NOL10 TRIM71 TCAF2 SNAP91 HSD17B14 SATB2 MCM9 RAB43 VPS18 TMEM154 MAPK13 FTH1 OTC
FAM228B CFAP276 TTLL7 A4GALT MAP2K2 NAA20 OOSP2 RNF185 GFRAL RHOC INA RNF130 PNPLA3 PPP1R14D MANBA USP44 OR52L1 MAST1 SPAM1 ADAMTSL4 PUS7L MINPP1 TTBK1 SLC6A2 MEPE
MAGEE2 CSNK2B MSANTD1 RUSC2 PLA2G7 RLIG1 TEKT5 FOXN2 SLC23A2 NRN1 OLFM1 HSH2D EDEM2 PRDX4 OTOG C1R MAPKAPK2 PALM2AKAP2 STXBP1 COX6B1 FBXO17 CCDC178 RBIS ALLC KDM8
SACK1H CAMTA2 DHX29 DRG2 TLE6 SLC22A12 HEMK1 B3GNT4 ARL8A AEBP1 ITGA1 MRPS34 ARAP1 MYBPC1 TBC1D1 SH3GL2 TYMP CMTM3 PDGFA CACYBP OCSTAMP CSNK1G3 GINS4 KLHDC2 MRPL47
GAS6 C2orf76 KLC2 ARL1 PHYH BMP6 PSMD2 CDH26 LOC102723899 AFF1 LIM2 PRSS58 OR2B11 IFI35 RAB38 AMPH HAX1 GJA8 OGDHL STMN3 GABBR2 TTR MMAA KDM4C LMAN2
GPRC6A DYNC1I1 ERP27 LCAT KIF1A SRP54 ANGEL1 CLEC16A BEND6 NPBWR1 MRPL52 ANGPTL4 PDE6C SPIRE1 VGLL4 SYT13 TMEM71 TSEN2 LRRC57 TMEM221 OTOR CFLAR ANGPT1 MRPS24 CYB5R1
AP3M1 DQX1 PDIA3 ST3GAL3 VPS13A TMEM150C KLHL26 GOLPH3L ARHGDIG DDX56 KLHDC7A ZIC3 RAB10 CLEC18B GBP4 SLC35G1 EPS15 TERF2 PRR32 LIFR FAAH CRY1 SOCS6 CISD1 VSIG1
CHMP2B KANK2 GALE ASGR1 CLK3 VMP1 VPS36 SEPTIN3 MTFP1 ZCCHC2 CPS1 COQ6 PPARG OSGEPL1 POGLUT1 TUBA3E RAB11A ZPLD1 LAMP1 ID2 ICAM4 C10orf88 TTLL5 EML4 DNAJC6
ZNF567 TM4SF4 GRAP2 ADRA2A ATL3 KCNE2 GNG3 TUBB1 LRRN4CL CRISP1 EFR3A PLCH1 NMU SYNGR1 AARD KPNA1 VNN1 ATP13A2 SCN1B ZBTB4 SRP19 GALNT9 NFIC SYTL2 PGS1
PRELP MREG MYF5 WIZ DIO1 RBFA CDS2 TMEM171 AGAP3 SLC30A3 XPO4 REG1A MFSD6 TINAGL1 PPM1L SLC2A6 NUFIP1 PLAAT3 USP51 P4HA2 SLC43A1 MTCH2 NDST2 SLURP1 TMEM108
MAFG IRF9 RTN4R AIMP2 UBAP1 USP18 URB2 ERGIC1 DUOXA2 EFR3B TUBD1 CBX8 RNF217 CHGB NECTIN1 ANKRD34C CPXCR1 CSNK1D TRAF2 HTRA2 PDK3 ELP4 AIFM3 CHP1 VAMP1
KCNJ3 PDZK1 SYP SYN1 CNOT4 HES2 ETNK2 SLC27A5 FAM171A2 CDK14 GNAS CAMK2G SPOPL POLR3K ZMAT2 GPR108 VPS26C ZNF35 LKAAEAR1 GNS STK31 LYNX1 STYK1 SHOX2 DIPK1B
SOAT2 MPI CDKAL1 ARL8B RPL27 MS4A5 IDI1 PPM1G PRSS36 EPG5 GPN1 REEP4 RNASEH1 PNPLA2 MAP3K21 TAT RNF41 HDAC1 GLRX2 NKPD1 SLAMF9 TOMM22 LHFPL6 NRN1L TDP2
ADAMTSL2 DSTN MRO SLC20A1 SPIN4 GSTM4 APBB1 FUNDC1 IGFBP6 MRPS18C TERB1 EPHA10 FADS3 SNCB DNAH7 ARHGEF25 STBD1 MBLAC2 PRKAA1 TBC1D25 C5AR1 ENTR1 CXCR2 DENND4C BNIP3
GAL3ST4 TELO2 APLNR OTOP1 TANC1 WARS1 KRTAP13-2 GLYCTK SLC38A7 CRACR2B STRIP1 CTTN DARS1 RBM38 IRGM RNF170 SNF8 ARAP2 SLC25A36 NXPH4 ARL11 SLC25A22 RORA MEF2B EIF2S3
ITGAD LOC100132146 RNF144A SPSB2 STRBP CCDC136 ODF2 MYOF YPEL4 ANKUB1 GNAZ EIF4G3 HILPDA TAF13 OPTN HDHD3 CD34 TLL1 MEDAG SLC39A12 COQ3 GON4L PKLR ZBTB10 CYTH4
FMC1 RENBP TIMM50 SH2B2 KANSL1L SLC35F6 TMEM60 ARHGEF28 EAF1 TEX261 ARHGAP17 ING3 ACACA CDR2 SKIDA1 IDE PRPF8 MINDY3 B9D2 PDZRN3 HSPB7 RHOF CUBN SPTA1 NOP10
RWDD1 PLCZ1 SPNS2 RAB26 FASN ZNF18 BORCS5 MTF1 KLB DPYD SQLE GLE1 PLIN5 PDE6B PBX1 TREML2 PPM1A NDUFAF8 TTC16 KICS2 TRIM25 TMEM204 SCEL G6PC1 PARD6A
EIF1AY OVCH2 YEATS4 DAB2IP HAUS3 NLRP2 OAZ3 FBN1 MGST3 B4GALT6 GLB1 LAX1 TNS1 USP36 SERPINA3 PUS10 GPR18 GHSR IKBKB NR1D1 KCNC4 IFT81 CARMIL2 KLHL27 ZNF473
RNF213 BRSK2 EXOG S100A4 PSTPIP1 GLRB DDX25 SLC4A8 DAPK3 SNRNP25 NDUFB8 SEC11C DHX37 CYP4F2 PADI1 CTIF IGFBP5 SERPING1 NECAB3 NUDT5 ADAMTS12 RTN4RL2 GPR119 MIPOL1 USP8
CD109 NFAM1 WWOX MISP GRSF1 CD84 BMP15 ULBP1 ILRUN TRIM31 MBNL3 HMCN1 CASP8 EDARADD SLC5A1 EDEM3 ASAH2 ZFYVE19 SMAP1 UCHL5 MLXIPL ZNF175 RALGAPA1 SNRPD3 RPH3A
RIMS1 IFNA4 CSAD SPMIP3 PSMC6 DMRTB1 RSRC1 HK1 TMEM97 GCM1 FBXL15 PPAT FMO4 ZNF639 IHO1 LPAR3 TMEM184C DOCK9 ITGA7 ARHGAP35 LRRCC1 SPPL2C BPNT1 ST3GAL6 DKKL1
SKAP2 BMP5 TYK2 BMP2K TPST2 ADORA1 ZYX PTGDR2 MSMO1 USP33 MDGA1 RDH5 PARN SIAH3 NNMT CASKIN1 AQP11 SEC23A CRLF1 ANGPT2 RGS19 APBA2 C4orf17 PPA1 PCDHB16
SEPTIN5 ATF4 QTMAN FAM169A FBXL9P RAB11FIP5 DOCK11 DNASE1L1 EPHB2 CLDND1 BCL7B MRPL17 APBB2 CIAPIN1 SLC27A3 BSG GZMH HEPH GPR137 SARM1 PSENEN SPHKAP OSTN STAG1 SALL4
DFFA MICU3 TDRD9 CCDC8 BMAL1 UBA3 FBXW8 ABCB6 OR13D1 YARS1 FAM3B HMGCLL1 ENDOV NAT1
